Gene list: Hypercementosis
Species: Homo sapiens
Database: Enrichr library Rare Diseases AutoRIF Gene Lists
Set type: genes associated with a disease
Resource: https://amp.pharm.mssm.edu/geneshot/

Genes (14):
- C2 (complement C2)
- C3 (complement C3)
- COIL (coilin)
- CTSK (cathepsin K)
- EDA (ectodysplasin A)
- ENPP1 (ectonucleotide pyrophosphatase/phosphodiesterase 1)
- FAM20A (FAM20A golgi associated secretory pathway pseudokinase)
- IGF1 (insulin like growth factor 1)
- MMP2 (matrix metallopeptidase 2)
- RPL29 (ribosomal protein L29)
- SOST (sclerostin)
- SPP1 (secreted phosphoprotein 1)
- SRI (sorcin)
- SRM (spermidine synthase)
